Organism: Homo sapiens
Source: DisGeNET, all sources
Class: Disease or Syndrome

Score 0.3 or more (1):
GNAS

Score 0.1 to 0.3 (6):
- STX16 (syntaxin 16)
- PDE4D (phosphodiesterase 4D)
- PRKAR1A (protein kinase cAMP-dependent type I regulatory subunit alpha)
- PRMT7 (protein arginine methyltransferase 7)
- GNAS-AS1 (GNAS antisense RNA 1)
- PTH (parathyroid hormone)

Score below 0.1, mostly text-mined (27):
ASAH1, SOX3, PHPT1, COASY, PTHLH, HCAR3, APRT, CALCA, GHRH, MFAP1, ADRA1A, ADRA2B, BRS3, EDNRA, GH1, GPR42, HPT, MC4R, SNU13, PDGFB, BRD2, SSTR4, TRH, LPAR2, STK25,
CXCR6, ACKR3

Disease: Pseudohypoparathyroidism
UMLS: C0033806
